PD082845
Homo sapiens, Probes & Drugs

Targets (4):
- ABL1 (ABL proto-oncogene 1, non-receptor tyrosine kinase): biochemical pActivity 5.71
- EGFR (epidermal growth factor receptor): biochemical pActivity 7.24; cellular pActivity 4.92
- SRC (SRC proto-oncogene, non-receptor tyrosine kinase): biochemical pActivity 4.12
- PRKCA (protein kinase C alpha): biochemical pActivity 5.16
